Disease: combined immunodeficiency due to ZAP70 deficiency
Species: Homo sapiens
Database: GenCC gene-disease validity submissions
Identifier: MONDO:0010023

Genes (1):
- ZAP70 (zeta chain of T cell receptor associated protein kinase 70): definitive (autosomal recessive, ClinGen) PMID:7561679 PMID:8124727; strong (autosomal recessive, Labcorp Genetics (formerly Invitae)) PMID:8202712 PMID:10574909; supportive (autosomal recessive, Orphanet) PMID:20301777; strong (autosomal recessive, PanelApp Australia) PMID:8124727 PMID:8202712
